copper ion transmembrane transporter activity
Arabidopsis thaliana, Gene Ontology annotations

Enables the transfer of copper (Cu) ions from one side of a membrane to the other.

Identifier: GO:0005375
Parent terms: is a transition metal ion transmembrane transporter activity
Child terms with annotated genes: high-affinity copper ion transmembrane transporter activity (1); P-type monovalent copper transporter activity (4)
Aspect: molecular function
Evidence codes: IBA biological aspect of ancestor; IEA electronic annotation; IGI genetic interaction; IMP mutant phenotype

Genes annotated directly (6):
- COPT1 (copper transporter 1): enables, IGI with SGD:S000006328 PMID:7499355; IEA; IBA
- COPT6 (Ctr copper transporter family): enables, IGI with SGD:S000001218, SGD:S000004403, SGD:S000006328 PMID:23766354; IEA; IBA
- IRT1 (iron-regulated transporter 1): enables, IGI with SGD:S000006328 PMID:17337631
- PAA1: enables, IMP PMID:15772282
- PAA2: enables, IMP PMID:15772282
- TIC21 (translocon at inner membrane of chloroplasts 21): enables, IGI with SGD:S000006328 PMID:17337631; IBA

Genes annotated directly: enables, IEA; IBA (4):
- COPT2 (copper transporter 2)
- COPT3 (copper transporter 3)
- COPT4 (copper transporter 4)
- COPT5 (copper transporter 5)

Further genes annotated to more specific terms (2):
HMA5, RAN1
